Organism: Rattus norvegicus
Source: miEAA, GO Annotations indirect mature

microRNAs (2):
- rno-miR-327
- rno-miR-7a-5p

microRNA set: monoatomic anion transport (GO:0006820)
